regulation of secondary heart field cardioblast proliferation
Canis lupus familiaris, Gene Ontology annotations

Any process that modulates the frequency, rate or extent of cardioblast proliferation in the second heart field. A cardioblast is a cardiac precursor cell. It is a cell that has been committed to a cardiac fate, but will undergo more cell division rather than terminally differentiating. The secondary heart field is the region of the heart that will form the majority of the mesodermal component of the right ventricle, the arterial pole (outflow tract) and the venous pole (inflow tract).

Identifier: GO:0003266
Synonyms: regulation of second heart field cardioblast proliferation; regulation of SHF cardioblast proliferation
Parent terms: is a regulation of cardioblast proliferation
Aspect: biological process
Evidence codes: IEA electronic annotation

Genes annotated directly (1):
- HAND2 (heart and neural crest derivatives expressed 2): involved in, IEA
